# laboratory

Organism: Homo sapiens
Source: Harmonizome dataset GeneRIF Biological Term Annotations
Set type: biological term
Association: gene-biological term associations from literature-supported statements describing functions of genes
Measurement: association by literature curation

Genes (85):
MMP2, CCL5, TPMT, MAPT, CALR, YBX1, LPL, CRLF2, NPPB, FSHMD1A, TARDBP, ASXL1, GATA2, PINK1, IL6, JAK2, TNF, IL10, IFNB1, TLR2, IL1A, IL6ST, COL5A2, FAS, DMP1,
INHA, XRCC4, PGF, COMT, LMO2, ADAM12, TNNT2, IL1B, CEBPA, CD163, F10, TNFRSF1A, CXCL8, KLF1, TLR4, IL1RN, ABCB1, LEP, CYCS, IGF1R, MUC16, TIMP1, HLA-B, CRYAB, FGA,
NEU1, MTHFR, OXT, ACADS, XRCC3, RHD, CRP, USB1, PTX3, PTEN, LGALS13, TREM1, XRCC1, TIMP2, FGB, HGF, HBB, TLR6, CCR5, CCL3L1, TGFB1, MMP9, CDKN2A, MEFV, PRKN,
DHCR7, GHRL, ZAP70, F3, IFIH1, MSTN, ERBB2, MT-ATP6, COL3A1, FGG
